# FOXJ1 (forkhead box J1)

Organism: Homo sapiens
Source: ChEA3 tissue library, adipose
Content: genes co-expressed with the factor in samples of this tissue

Co-expressed genes (300):
AC104076.2, RP11-313E4.1, CTD-2061E19.1, AC114755.4, RPL36AP6, RP11-543B16.2, RP11-440K22.1, CYCSP33, RP11-204K16.1, RPL31P11, AC108039.1, RANP6, RP11-356M20.1, BTF3P4, RP11-229A12.2, RPSAP28, AF131215.1, RP11-214N15.5, RPSAP25, BTF3P7, RP11-104D3.2, RPS4XP21, AC068137.13, AC006445.6, EXOC5P1,
RP11-126D17.1, RP3-406A7.1, ATP5MC2P1, RP11-272G22.2, RPSAP11, RPS8P3, RP11-215P8.1, RPS8P6, RP11-389O22.4, RP11-379K17.5, RPS17P2, RP11-329A14.2, H3P38, RP3-406A7.3, AC099535.4, EEF1A1P17, CTC-398G3.2, RPL21P13, RPL12P21, RP11-458F8.3, RP11-343B5.1, RP11-829H16.2, RPL17P51, RPL29P24, RP3-417G15.1,
RPSAP23, RP11-567G24.1, NPM1P43, COX5BP1, RP11-147K6.2, AC010492.2, VPS35P1, RP1-182O16.1, RPL4P4, ATP6V1E1P1, TUBB8P9, RP1-136J15.5, PKMP4, RP11-30M20.1, EEF1A1P7, EEF1A1P15, EEF1B2P2, KRT8P5, RP11-296A18.5, AC079305.5, CCT4P1, RPL24P4, RP11-543E8.2, LA16C-3G11.7, RPS4XP19,
RANP5, RPS15AP9, RPS15AP25, RPL34P33, RP11-138H8.4, DHX9P1, CTB-85P21.1, RP11-538P18.1, CTD-2122P11.1, RP1-146I3.1, RP11-265B8.5, RPS19P1, RP11-347C18.1, RPSAP31, ATP5F1BP1, SLC25A5P8, EIF5AP4, RPL12P4, RP11-286H14.4, RPL17P20, PSMC1P11, HSPD1P8, DCAF8L2, EIF5AP2, RP11-307I14.2,
GS1-590J6.2, SOCS5P5, COP1P1, BTF3L4P3, RHBDF1P1, RPL7P5, RP4-803A2.1, TUBB8, RP11-77P16.1, PROS2P, BRD7P5, EEF1A1P10, AC009413.2, RPS4XP10, RPL7AP60, RP11-77I22.4, TCEA1P3, RP11-369G6.2, RPS23P7, ATP5F1AP7, TCP1P1, BIRC8, RBMXP1, SLC25A5P5, RPL4P3,
PA2G4P2, RP11-154D3.1, RPS7P6, RPL5P29, HNRNPA1P18, RPL7AP38, RPS4XP17, HLA-G, RNF5P1, MYL6P2, AC016712.2, VTI1BP1, PKLR, RP11-452K20.1, RP4-775C13.1, TUBB4BP7, SP3P, YWHAEP5, ARL6IP1P1, EEF1A1P29, RP1-22N22.1, SMARCE1P3, AC092573.2, RPL10L, DDX6P1,
RP11-109P14.8, RPS3AP22, RPL21P6, HNRNPH1P2, RP11-429H5.1, RPLP0P11, CTAGE10P, ENTR1P2, PGK1P2, CTD-2102P23.1, RPL18P13, AC017079.3, RP11-490K7.1, KB-1205A7.1, TBPL2, RP11-388B24.4, HMGN2P40, PIN4P1, SUCLA2P3, AC009502.1, RP11-347H15.2, HNRNPKP1, KRT19P1, HNRNPA3P2, CTC-448F2.3,
RP11-85G20.2, RPL10P1, RP11-305L7.5, RPL36AP21, RP11-676M6.1, RP11-641C17.1, CCT5P2, HNRNPCP10, NUS1P4, RP11-252I13.1, RP11-241J12.3, DYNLL1P3, TECRP2, PMPCAP1, AFG3L2P1, PABPC1P10, EIF4A1P6, EEF1A1P38, SRP72P1, RP11-446E9.1, UBBP4, AC125238.2, EEF1GP3, RP13-75G22.1, SEPTIN7P8,
USP12PY, AC016716.1, RP11-166J22.1, KRT18P43, CYCSP48, SBF1P1, SLC31A1P1, MEMO1P3, TBCAP1, TUBB1P1, NPM1P49, TUBB8P6, GAPDHP29, RP11-730G20.2, RP3-510O8.3, RP11-164H5.1, CNOT7P1, RP4-570O12.2, RP11-51O6.1, AC091654.7, RP11-28P17.3, RPS4XP6, PPP1R14BP2, CSNK1A1L, CTD-2501O3.2,
RPL7P57, RP6-218J18.2, SFTA3, EIF5P1, CTD-2200P10.1, PA2G4P1, RP11-759L5.2, PRKAR1AP1, RP5-1158E12.2, EEF1A1P16, RP11-643G16.3, CTA-714B7.4, PTBP1P, CDC42P5, PABPC3, PKMP2, ZFAND6P1, SETP1, CTD-2620I22.2, PON1, SUMO1P1, TUBAP2, NPM1P46, BTF3L4P1, RP11-481K9.4,
RANP8, MTHFD1P1, IGBP1P4, RAB6C, RP5-854E16.2, SNAP23P1, YWHAQP7, API5P2, UBBP1, RP3-486I3.4, NUTF2P7, AC092569.2, YWHABP1, PSMD8P1, HNRNPA1P64, PSMA6P1, ACTN4P1, AC026271.5, PKMP1, VTI1BP3, IPO7P2, HPRT1P2, RP11-795H16.2, TGIF1P1, RP11-265G8.3,
RP11-451J24.1, RP11-512F24.1, RP11-7D5.2, CAP1P2, CALM2P3, SUMO4, RPL7P11, FAF2P1, SEC14L3, AC004854.5, RP11-367J7.4, WWP1P1, RP11-804H8.5, RP11-384B12.2, RP11-447H19.1, CTNNA1P1, SNX6P1, HNRNPA1P43, FLT1P1, RP11-697N18.1, SEPTIN7P7, NUFIP1P1, HLA-DRB8, VDAC2P2, OR7E162P
